# isojaspic acid

Organism: Homo sapiens
Source: DSigDB
Evidence: Therapeutic Target Database

Inhibitor (4):
ALOX12, ALOX15, ALOX15B, ALOX5
